Organism: Candida tropicalis MYA-3404
Source: Gene Ontology annotations
Aspect: molecular function
Evidence codes: IEA electronic annotation

Genes annotated directly (1):
- CTRG_02963 (halotolerance protein HAL2): enables, IEA

GO term: 3'(2'),5'-bisphosphate nucleotidase activity
Catalysis of the reaction: adenosine 3',5'-bisphosphate + H2O = adenosine 5'-phosphate + phosphate.
Identifier: GO:0008441
Synonyms: 3'(2'),5' bisphosphate nucleotidase activity
Parent terms: is a nucleotidase activity
